# transducer

Organism: Homo sapiens
Source: Harmonizome dataset GeneRIF Biological Term Annotations
Set type: biological term
Association: gene-biological term associations from literature-supported statements describing functions of genes
Measurement: association by literature curation

Genes (144):
PIM1, AMBN, CAMLG, CD34, IL9R, TLR3, LMO3, CHRNB2, GNAI3, JAK2, CREB3L2, LTB4R2, ESR2, MITF, FYN, ILK, PRKCD, MIR361, MAPK1, AGTR1, AGTRAP, SP1, RHOA, MCL1, CRTC3,
LAT, AGT, HIF1A, NPM1, LEP, AVEN, PDPN, ALK, SMO, BSG, CDKN1A, ITGA2, FOXO3, BCL2L1, KITLG, SOCS3, PAX5, THAP7, MED12, DNMT1, EFEMP1, NFATC2, TP53BP1, NKX2-1, IRF7,
IFNA1, ATM, EGFR, EPCAM, CCL26, JAK3, CHRNA4, ATR, MMP2, CAPN2, NFKB1, IL22, MIR124-1, GH1, IFNG, PTK2, HAMP, NOS2, TRAF2, PDE4D, PHF1, IL7R, RAD51, AGAP2, MTNR1A,
THPO, IRF1, IL17A, SLC16A1, MTOR, TRH, DDIT4, DLK1, TNK2, NDUFA13, RUNX1, STAT6, JAK1, STAT3, SRC, MAPK3, RHEB, CDC25A, ERBB2, APOA1, IL6ST, STAT1, MYC, CREB1, GPR143,
MIR326, F2R, ASGR1, IL12RB2, SP3, TLR4, MAP3K5, CAPN1, MAPK8, PLPP5, FANCA, CDKN1B, CASP8, IL6R, CHEK1, KLK3, FOXP3, IL6, STAT5B, PLCG1, WWTR1, RAC1, DAB2IP, PRKCE, ABCA1,
IGF2, STAT2, BRCA1, AR, BCL2, CDK5, AKT1, IFNB1, APP, GLI1, LUM, STAT5A, PSMB5, ETV6, IL13, SMARCA4, AKAP13, PDCD4, TP53
